Gene set: TCELL PIREP CALCIUMDEFPTUP4X FESKE FIG6
Species: Homo sapiens
Database: SignatureDB (Staudt laboratory)

Genes (47):
ATM, BMF, CAMK1, CCR1, CCR5, CD53, CISH, CKLF, CLEC2B, CORO1A, CYTIP, DAPK2, DENND1B, EGR1, EML4, FYB1, IFI44L, IKBKE, IL16, IL9R, ISG15, ITGAL, ITGAM, ITGB2, ITGB7, LCK, LCP1, LIMD2, LTB, MANF, NEK6, NFATC3, NLRC3, PPP3CA, PRKACB, PRKCI, RCBTB2, RPA1, SP110, ST6GAL1, TMC8, TRAT1, TSPAN17, TUBB, TXNIP, UPP1, ZNF24
